Organism: Homo sapiens
Source: Enrichr library Rummagene transcription factors
Set type: gene sets mined from supplementary tables of open-access papers
Resource: https://rummagene.com/

Genes (66):
- ABCD2 (ATP binding cassette subfamily D member 2)
- ABCG5 (ATP binding cassette subfamily G member 5)
- ABCG8 (ATP binding cassette subfamily G member 8)
- ACAA1 (acetyl-CoA acyltransferase 1)
- ACADL (acyl-CoA dehydrogenase long chain)
- ACAT1 (acetyl-CoA acetyltransferase 1)
- ACSL5 (acyl-CoA synthetase long chain family member 5)
- ACSM3 (acyl-CoA synthetase medium chain family member 3)
- AGT (angiotensinogen)
- ALB (albumin)
- ANGPTL3 (angiopoietin like 3)
- APOH (apolipoprotein H)
- AREG (amphiregulin)
- BCL2 (BCL2 apoptosis regulator)
- BMP2 (bone morphogenetic protein 2)
- CD36 (CD36 molecule (CD36 blood group))
- CD74 (CD74 molecule)
- CERS6 (ceramide synthase 6)
- CYP4A11 (cytochrome P450 family 4 subfamily A member 11)
- CYP4A22 (cytochrome P450 family 4 subfamily A member 22)
- DECR2 (2,4-dienoyl-CoA reductase 2)
- EDNRB (endothelin receptor type B)
- EGF (epidermal growth factor)
- EGR1 (early growth response 1)
- EIF6 (eukaryotic translation initiation factor 6)
- ELOVL6 (ELOVL fatty acid elongase 6)
- EREG (epiregulin)
- F2 (coagulation factor II, thrombin)
- FAAH (fatty acid amide hydrolase)
- FABP7 (fatty acid binding protein 7)
- GC (GC vitamin D binding protein)
- GHR (growth hormone receptor)
- GNAI3 (G protein subunit alpha i3)
- HACD2 (3-hydroxyacyl-CoA dehydratase 2)
- HLF (HLF transcription factor, PAR bZIP family member)
- HMGCL (3-hydroxy-3-methylglutaryl-CoA lyase)
- ITGAV (integrin subunit alpha V)
- LIPC (lipase C, hepatic type)
- LPL (lipoprotein lipase)
- LSS (lanosterol synthase)
- MAPK9 (mitogen-activated protein kinase 9)
- MDH1 (malate dehydrogenase 1)
- MDH2 (malate dehydrogenase 2)
- MFSD2A (MFSD2 lysolipid transporter A, lysophospholipid)
- MGLL (monoglyceride lipase)
- MIF (macrophage migration inhibitory factor)
- MSMO1 (methylsterol monooxygenase 1)
- NPC2 (NPC intracellular cholesterol transporter 2)
- NR1H4 (nuclear receptor subfamily 1 group H member 4)
- PDK4 (pyruvate dehydrogenase kinase 4)
- PLA1A (phospholipase A1 member A)
- PLA2G4A (phospholipase A2 group IVA)
- PLG (plasminogen)
- PLIN2 (perilipin 2)
- PPARG (peroxisome proliferator activated receptor gamma)
- PRELID3A (PRELI domain containing 3A)
- PTGR1 (prostaglandin reductase 1)
- RELN (reelin)
- RHOA (ras homolog family member A)
- SERPINC1 (serpin family C member 1)
- SLC13A3 (solute carrier family 13 member 3)
- SLC16A1 (solute carrier family 16 member 1)
- SMPD2 (sphingomyelin phosphodiesterase 2)
- SUCLG2 (succinate-CoA ligase GDP-forming subunit beta)
- TNFSF10 (TNF superfamily member 10)
- VTN (vitronectin)

Gene set: PMC5836443-12864 2018 4568 MOESM5 ESM.xlsx-Fatty Acid Metab 66 AR-DE genes-Symbol AR
Study: PMC5836443
